Organism: Rattus norvegicus
Source: Reactome, Enrichment Map gene sets
Note: members projected from human orthologs

Genes (34):
Stn1, Ctc1, Fen1, Pold2, Dscc1, Pcna, Ten1, Rpa1, Wrn, Rfc5, Pold4, Rfc2, Rfc3, Terf1, Chtf8, Pola1, Blm, Pold1, Rpa3, Tinf2, Lig1, Pola2, Pold3, Rfc4, Rfc1,
Pot1, Acd, Dna2, Terf2, Prim1, Chtf18, Terf2ip, Rpa2, Prim2

Pathway: Telomere C-strand (Lagging Strand) Synthesis
Identifier: R-RNO-174417.1
